inositol 3-alpha-galactosyltransferase activity
Arabidopsis thaliana, Gene Ontology annotations

Catalysis of the reaction: myo-inositol + UDP-galactose = O-alpha-D-galactosyl-(1,3)-1D-myo-inositol + UDP.

Identifier: GO:0047216
Synonyms: inositol 1-alpha-galactosyltransferase activity
Parent terms: is a UDP-galactosyltransferase activity
Aspect: molecular function
Evidence codes: IBA biological aspect of ancestor; IDA direct assay; IEA electronic annotation; ISS sequence or structural similarity

Genes annotated directly (8):
- GolS1 (galactinol synthase 1): enables, IDA PMID:11846875; IDA PMID:18502973; IEA; IBA
- GolS10 (Nucleotide-diphospho-sugar transferases superfamily protein): enables, IEA; ISS; IBA
- GolS2 (galactinol synthase 2): enables, IDA PMID:11846875; IDA PMID:18502973; IEA; IBA
- GolS3 (galactinol synthase 3): enables, IDA PMID:11846875; IEA; IBA
- GolS4 (galactinol synthase 4): enables, IEA; ISS
- GolS5 (galactinol synthase 5): enables, IEA; ISS; IBA
- GolS6 (galactinol synthase 6): enables, IEA; ISS; IBA
- GolS7 (galactinol synthase 7): enables, IEA; ISS
